Organism: Xenopus tropicalis
Source: Alliance of Genome Resources disease annotations
Evidence codes: IEA electronic annotation

Associated genes (4):
- lep (leptin): implicated via orthology, IEA based on Lep (Rno)
- insr (insulin receptor): marker via orthology, IEA based on Insr (Rno)
- clmp (CXADR-like membrane protein): implicated via orthology, IEA based on CLMP (Hsa)
- lepr (leptin receptor): marker via orthology, IEA based on Lepr (Rno)

Disease: short bowel syndrome
An intestinal disease that is characterized by a reduced ability to absorb nutrients due to the physical loss or the loss of function of a portion of the small and/or large intestine.
Identifier: DOID:10605
Synonyms: CLMP-RELATED CONDITION; congenital short bowel syndrome; congenital short bowel syndrome 1; CONGENITAL SHORT BOWEL SYNDROME, AUTOSOMAL RECESSIVE; CSBS; short gut syndrome
Parent terms: is a intestinal disease; is a Postoperative Complications; is a Malabsorption Syndromes
